# lobula columnar neuron LC11

Organism: Drosophila melanogaster
Source: Alliance of Genome Resources curated wild-type expression

Lobula columnar neuron whose cell body lies in the dorsal area of the lateral cell body rind (Wu et al., 2016). It has its main dendritic arbors in layers 2, 3, 4 and 5B (Wu et al., 2016; Keles and Frye, 2017), with most synapses concentrated around the layer 2/3 boundary (Tanaka and Clark, 2022). Its terminals in layer 5 are from recurrent branches and also contain presynaptic sites (Wu et al., 2016; Keles and Frye, 2017). It spans approximately 65-85 lobula columns in an ellipse and there is overlap between the columns innervated by each neuron (Wu et al., 2016; Keles and Frye, 2017). It projects to an elongated optic glomerulus in the posterior ventrolateral protocerebrum, located in an intermediate position between the dorsal LC6 and the ventral LC4 glomeruli (Wu et al., 2016). Its terminals are distributed throughout the LC11 glomerulus showing no retinotopic organization (Keles and Frye, 2017). It responds to small moving objects (Keles and Frye, 2017). There are around 50-70 cells of this type (Wu et al., 2016; Keles and Frye, 2017).

Genes expressed here (3):
- ChAT (Choline acetyltransferase): (adult stage, in situ reporter) PMID:32075756
- nAChRalpha1 (nicotinic Acetylcholine Receptor alpha1): (adult stage, in situ reporter) PMID:32075756
- Rdl (Resistant to dieldrin): (adult stage, in situ reporter) PMID:32075756

Identifier: FBbt:00100483
Synonyms: L1CN; LC11; Lcn11
Parent terms: is a lobula columnar neuron; is a optic lobe wide-field columnar neuron
